GO term: lens fiber cell differentiation
Species: Mus musculus
Database: Gene Ontology annotations
Description: The process in which a relatively unspecialized cell acquires specialized features of a lens fiber cell, any of the elongated, tightly packed cells that make up the bulk of the mature lens in the camera-type eye. The cytoplasm of a lens fiber cell is devoid of most intracellular organelles including the cell nucleus, and contains primarily crystallins, a group of water-soluble proteins expressed in vary large quantities.
Identifier: GO:0070306
Synonyms: lens fibre cell differentiation
Parent terms: is a epithelial cell differentiation; part of lens development in camera-type eye
Child terms with annotated genes: lens fiber cell development (16)
Aspect: biological process
Evidence codes: IBA biological aspect of ancestor; IDA direct assay; IEA electronic annotation; IGI genetic interaction; IMP mutant phenotype; ISO sequence orthology; ISS sequence or structural similarity

Genes annotated directly (15):
- Kdm5b (lysine demethylase 5B): involved in, IEA
- Hsf4 (heat shock transcription factor 4): involved in, ISS
- Pitx3 (paired-like homeodomain transcription factor 3): involved in, IMP PMID:19007884
- Plaat1 (phospholipase A and acyltransferase 1): involved in, ISS
- Skil (SKI-like proto-oncogene): acts upstream of or within, IDA (results in acquisition of features of crystallin accumulating cell) PMID:17215516
- Nf2 (neurofibromin 2): involved in, IMP PMID:20181838
- Smad3 (SMAD family member 3): acts upstream of or within, IMP (results in acquisition of features of crystallin accumulating cell) PMID:17215516
- Six3 (sine oculis-related homeobox 3): involved in, IDA PMID:12072567
- Tdrd7 (tudor domain containing 7): involved in, IMP PMID:21436445; IBA; IEA; ISO
- Tgfb1 (transforming growth factor, beta 1): acts upstream of or within, IMP (results in acquisition of features of crystallin accumulating cell) PMID:17215516
- Maf (MAF bZIP transcription factor): acts upstream of or within, IMP PMID:10383433; IMP PMID:12835653 | involved in, IBA
- Ntrk3 (neurotrophic tyrosine kinase, receptor, type 3): acts upstream of or within, IGI with Frs2 (occurs in lens fiber) PMID:23136392
- Crygd (crystallin, gamma D): acts upstream of or within, IMP PMID:17652744 | involved in, ISO
- Fzr1 (fizzy and cell division cycle 20 related 1): acts upstream of or within, IMP PMID:17215516
- Plaat3 (phospholipase A and acyltransferase 3): involved in, IMP PMID:33854238; IBA

Further genes annotated to more specific terms (16):
- Abi2 (abl interactor 2)
- Atf4 (activating transcription factor 4)
- Bfsp1 (beaded filament structural protein 1, in lens-CP94)
- Bfsp2 (beaded filament structural protein 2, phakinin)
- Cryaa (crystallin, alpha A)
- Crygb (crystallin, gamma B)
- Epha2 (Eph receptor A2)
- Fgfr2 (fibroblast growth factor receptor 2)
- Fgfr3 (fibroblast growth factor receptor 3)
- Frs2 (fibroblast growth factor receptor substrate 2)
- Prox1 (prospero homeobox 1)
- Prox2 (prospero homeobox 2)
- Smarca4 (SWI/SNF related, matrix associated, actin dependent regulator of chromatin, subfamily a, member 4)
- Tbc1d20 (TBC1 domain family, member 20)
- Tmod1 (tropomodulin 1)
- Vim (vimentin)
